Factor: AGO1 (argonaute RISC component 1) (part 4 of 6)
Species: Homo sapiens
Database: GTRD 20.06
Method: at least one ChIP-seq meta-cluster of the factor in the promoter, -1000 to +100 bp from the transcription start site

Bound genes, continued:
GOLGA4-AS1 GOLGA5 GOLGA7 GOLGA7B GOLGA8A GOLGA8B GOLGB1 GOLIM4 GOLM2 GOLPH3 GOLT1A GON4L GON7 GOPC GORAB GORAB-AS1 GORASP1 GORASP2 GOSR1 GOSR2 GOT1 GOT1-DT GOT2 GP6 GPAA1
GPALPP1 GPAM GPANK1 GPAT4 GPATCH11 GPATCH2 GPATCH2L GPATCH3 GPATCH8 GPBAR1 GPBP1 GPBP1L1 GPC1 GPC1-AS1 GPC2 GPCPD1 GPD1 GPD1L GPD2 GPER1 GPHN GPHRA GPHRB GPI GPM6A
GPN1 GPN2 GPN3 GPR107 GPR108 GPR12 GPR135 GPR137 GPR137B GPR137C GPR146 GPR153 GPR156 GPR157 GPR158 GPR160 GPR161 GPR162 GPR17 GPR176 GPR176-DT GPR180 GPR199P GPR20 GPR3
GPR35 GPR37 GPR37L1 GPR39 GPR55 GPR6 GPR61 GPR62 GPR63 GPR68 GPR83 GPR85 GPR89P GPRC5A GPRC5B GPRC5C GPRIN1 GPS1 GPS2 GPSM1 GPSM2 GPSM3 GPT GPT2 GPX1
GPX3 GPX4 GRAMD1A GRAMD1C GRAMD2A GRAMD2B GRAMD4 GRB10 GRB14 GRB2 GRB7 GREB1 GREB1L GREB1L-DT GREM1 GREM1-AS1 GRHL1 GRHL2 GRHL2-DT GRHPR GRIA2 GRID1 GRIFIN GRIK1 GRIK4
GRIN1 GRIN2A GRIN2B GRIN2C GRIN2D GRIN3A GRIN3B GRINA GRIPAP1 GRK2 GRK3 GRK3-AS1 GRK5 GRK6 GRM1 GRM2 GRM4 GRM7 GRM8 GRN GRPEL1 GRPEL2 GRSF1 GRTP1 GRTP1-AS1
GRWD1 GS1-24F4.2 GSAP GSC2 GSDMA GSDMD GSDME GSE1 GSEC GSK3A GSK3B GSK3B-DT GSKIP GSN GSN-AS1 GSPT1 GSR GSS GSTA4 GSTCD GSTK1 GSTM3 GSTM4 GSTO1 GSTO2
GSTP1 GSTT4 GSTZ1 GSX1 GSX2 GTF2A1 GTF2A1-AS1 GTF2A1L GTF2A2 GTF2B GTF2E1 GTF2E2 GTF2F1 GTF2H1 GTF2H2C GTF2H3 GTF2H4 GTF2H5 GTF2I GTF2IP12 GTF2IRD1 GTF2IRD1P1 GTF3A GTF3C1 GTF3C2
GTF3C2-AS1 GTF3C2-AS2 GTF3C3 GTF3C4 GTF3C5 GTF3C6 GTPBP1 GTPBP2 GTPBP3 GTPBP4 GTPBP6 GTPBP8 GTSE1 GTSE1-DT GUCD1 GUCY1A2 GUF1 GUK1 GULP1 GUSB GUSBP1 GUSBP11 GUSBP2 GUSBP5 GVQW3
GXYLT1 GYG1 GYPC GYS1 GZF1 GZMM H1-0 H1-1 H1-10 H1-2 H1-4 H1-5 H1-9P H2AC11 H2AC12 H2AC14 H2AC16 H2AC17 H2AC20 H2AC21 H2AC25 H2AC2P H2AC4 H2AC6 H2AJ
H2AX H2AZ1 H2AZ2-DT H2BC10 H2BC11 H2BC12 H2BC15 H2BC16P H2BC17 H2BC18 H2BC20P H2BC21 H2BC26 H2BC2P H2BC4 H2BC5 H2BC6 H2BC7 H2BC8 H3-3A H3-3B H3-4 H3C10 H3C11 H3C12
H3C4 H3C8 H3C9P H3P13 H3P21 H3P42 H4C1 H4C11 H4C12 H4C16 H4C4 H4C5 H4C7 H4C9 H6PD HAAO HABP4 HACD1 HACD2 HACD3 HACE1 HACL1 HACL2 HADHA HADHB
HAGH HAGHL HAGLR HAL HAMP HAND2 HAND2-AS1 HAP1 HAPLN1 HAPLN4 HAPSTR1 HAR1B HARBI1 HARS1 HARS2 HAS3 HASPIN HAT1 HAUS1 HAUS2 HAUS3 HAUS4 HAUS5 HAUS5-DT HAUS7
HAUS8 HAX1 HBA1 HBEGF HBG1 HBM HBP1 HBS1L HCFC1 HCFC1-AS1 HCFC1R1 HCFC2 HCG15 HCG18 HCG25 HCG27 HCG9 HCK HCN2 HCN3 HCP5 HCRT HCRTR1 HDAC1 HDAC10
HDAC11 HDAC11-AS1 HDAC2 HDAC3 HDAC4 HDAC4-AS1 HDAC5 HDAC6 HDAC7 HDAC9 HDC HDDC3 HDGF HDGFL1 HDGFL2 HDGFL3 HDHD2 HDHD3 HDHD5 HDHD5-AS1 HDIP1 HDLBP HEATR1 HEATR4 HEATR5A
HEATR5A-DT HEATR5B HEATR6 HEBP1 HEBP2 HECA HECTD1 HECTD2 HECTD4 HECW2 HEG1 HEIH HELLS HELZ HELZ2 HEMK1 HEMK2 HEPACAM HERC1 HERC2P2 HERC3 HERC4 HERC5 HERC6 HERPUD1
HERPUD2 HERPUD2-AS1 HES1 HES2 HES4 HES6 HEXA HEXA-AS1 HEXD HEXIM1 HEXIM2 HEY1 HFE HFM1 HGFAC HGH1 HGS HGSNAT HHAT HHATL HHEX HHIP HHIP-AS1 HIBADH HIBCH
HIC1 HID1 HIF1A HIF1A-AS3 HIF1AN HIF3A HIGD1A HIGD2A HIGD2B HIKESHI HILPDA HILPDA-AS1 HINFP HINT1 HINT2 HINT3 HIP1 HIP1R HIPK1 HIPK1-AS1 HIPK2 HIPK3 HIRA HIRIP3 HIST1H3B
HIVEP1 HIVEP2 HIVEP3 HJURP HK1 HK2 HK2-DT HKDC1 HLA-A HLA-B HLA-C HLA-DMA HLA-DOA HLA-DPA1 HLA-DPB1 HLA-E HLA-F HLA-F-AS1 HLA-J HLA-L HLA-V HLCS HLF HLTF HLTF-AS1
HLX HM13 HM13-AS1 HMBOX1 HMBS HMCES HMCN1 HMCN2 HMG20A HMG20B HMGA1 HMGA2 HMGB1 HMGB1P50 HMGB2 HMGB3 HMGB3P22 HMGCL HMGCLL1 HMGCR HMGCS1 HMGN1 HMGN2 HMGN3 HMGN4
HMGXB3 HMGXB4 HMMR HMOX1 HMOX2 HMSD HMX2 HMX3 HNF1A-AS1 HNF1B HNF4A HNF4G HNRNPA0 HNRNPA1 HNRNPA2B1 HNRNPAB HNRNPC HNRNPD HNRNPDL HNRNPF HNRNPH1 HNRNPH3 HNRNPK HNRNPL HNRNPLL
HNRNPM HNRNPR HNRNPU HNRNPUL1 HNRNPUL2 HNRNPUL2-BSCL2 HOMER1 HOMER2 HOMER3 HOMEZ HOOK1 HOOK2 HOOK3 HORMAD1 HORMAD2 HORMAD2-AS1 HOXA-AS3 HOXA1 HOXA10-AS HOXA10-HOXA9 HOXA11-AS HOXA13 HOXA2 HOXA3 HOXA4
HOXA5 HOXA6 HOXA7 HOXA9 HOXB-AS1 HOXB-AS3 HOXB2 HOXB3 HOXB5 HOXB6 HOXB7 HOXB8 HOXB9 HOXC-AS1 HOXC10 HOXC13 HOXC6 HOXC9 HOXD1 HOXD10 HOXD11 HOXD12 HOXD3 HP1BP3 HPCAL1
HPCAL4 HPD HPDL HPF1 HPGD HPN HPN-AS1 HPS1 HPS3 HPS4 HPS5 HPS6 HPSE HR HRAS HRC HRH3 HROB HS1BP3 HS2ST1 HS3ST1 HS3ST2 HS3ST3A1 HS3ST3B1 HS3ST4
HS3ST5 HS3ST6 HS6ST1 HSBP1 HSCB HSD11B1-AS1 HSD11B1L HSD11B2 HSD17B1 HSD17B1-AS1 HSD17B11 HSD17B12 HSD17B14 HSD17B1P1 HSD17B3 HSD17B4 HSD17B6 HSD17B8 HSD3B7 HSDL1 HSDL2 HSF1 HSF2 HSF2BP HSF4
HSF5 HSH2D HSP90AA1 HSP90AB1 HSP90B1 HSPA12A HSPA12A-AS1 HSPA12B HSPA13 HSPA14 HSPA1A HSPA1B HSPA1L HSPA2 HSPA2-AS1 HSPA4 HSPA4L HSPA5 HSPA5-DT HSPA6 HSPA8 HSPA9 HSPB1 HSPB6 HSPB7
HSPB8 HSPB9 HSPBAP1 HSPBP1 HSPD1 HSPE1 HSPE1-MOB4 HSPE1P22 HSPG2 HSPH1 HTD2 HTR2B HTR5A HTR6 HTR7P1 HTRA2 HTT HTT-AS HUNK HUS1 HUWE1 HVCN1 HYAL2 HYAL3 HYCC1
HYI HYI-AS1 HYKK HYLS1 HYMAI HYOU1 HYPK IAH1 IARS1 IBA57 IBA57-DT IBTK ICA1L ICAM1 ICAM3 ICAM4 ICAM4-AS1 ICAM5 ICE1 ICE2 ICMT ID1 ID2 ID2-AS1 ID3
ID4 IDE IDH1 IDH1-AS1 IDH2 IDH3B IDH3G IDI1 IDI2-AS1 IDNK IDO1 IDUA IER2 IER3 IER3IP1 IER5 IER5L IFFO1 IFFO2 IFI16 IFI27 IFI27L1 IFI30 IFI35 IFITM1
IFITM10 IFITM3 IFITM5 IFNAR1 IFNAR2 IFNG-AS1 IFNGR1 IFNL4 IFNL4P1 IFNLR1 IFRD1 IFRD2 IFT122 IFT140 IFT172 IFT20 IFT22 IFT25 IFT38 IFT43 IFT46 IFT52 IFT54 IFT56 IFT70B
IFT74 IFT74-AS1 IFT80 IFT88 IGBP1 IGDCC3 IGF1R IGF2 IGF2-AS IGF2BP1 IGF2BP2 IGF2BP3 IGF2R IGFALS IGFBP1 IGFBP3 IGFBP4 IGFBP5 IGFBP6 IGFBPL1 IGFL4 IGFLR1 IGHD1-26 IGHEP2 IGHMBP2
IGLC6 IGLVV-66 IGSF11 IGSF3 IGSF9 IHH IK IKBIP IKBKB IKBKB-DT IKBKG IKZF1 IKZF2 IKZF3 IKZF4 IKZF5 IL10RA IL10RB IL11 IL11RA IL12A IL12A-AS1 IL12B IL12RB1 IL15
IL15RA IL17B IL17C IL17D IL17RA IL17RB IL17RC IL17RD IL17REL IL18R1 IL1R1 IL1R2 IL1RAP IL21R IL22RA1 IL23A IL27 IL27RA IL2RB IL32 IL34 IL40 IL4I1 IL4R IL5
IL5RA IL6R IL6ST IL6ST-DT IL7 IL9RP5 ILDR1 ILDR2 ILF2 ILF3 ILF3-DT ILK ILKAP ILRUN ILRUN-AS1 IMMP1L IMMP2L IMMT IMP3 IMP4 IMPA1 IMPA2 IMPACT IMPDH1 IMPDH2
INA INAFM1 INAFM2 INAVA INCA1 INCENP INF2 ING1 ING2 ING2-DT ING3 ING4 ING5 INHA INHBA INHBB INHBE INIP INKA1 INKA2 INKA2-AS1 INO80 INO80B INO80B-WBP1 INO80C
INO80E INPP1 INPP4A INPP4B INPP5A INPP5B INPP5D INPP5F INPP5K INPPL1 INSC INSIG1 INSIG1-DT INSIG2 INSL3 INSM1 INSM2 INSR INSRR INTS1 INTS10 INTS11 INTS12 INTS13 INTS14
INTS15 INTS2 INTS3 INTS4 INTS5 INTS6 INTS6-AS1 INTS7 INTS8 INTS9 INTU IP6K1 IP6K2 IPO11 IPO13 IPO4 IPO5 IPO7 IPO8 IPO9 IPO9-AS1 IPPK IQANK1 IQCB1 IQCC
IQCE IQCH IQCH-AS1 IQCK IQCN IQGAP2 IQGAP3 IQSEC1 IQUB IRAG1 IRAG1-AS1 IRAK1 IRAK1BP1 IRAK2 IRAK3 IRAK4 IREB2 IRF1 IRF2 IRF2-DT IRF2BP1 IRF2BP2 IRF2BPL IRF3 IRF4
IRF5 IRF7 IRF8 IRF9 IRGQ IRS1 IRX3 IRX5 IRX6 ISCA1 ISCA2 ISCU ISG15 ISG20 ISG20L2 ISL1 ISL2 ISLR2 ISLR2-AS1 ISM2 ISOC1 ISOC2 IST1 ISY1 ISY1-RAB43
ISYNA1 ISYNA1P1 ITCH ITFG1 ITFG2 ITFG2-AS1 ITGA1 ITGA2 ITGA2B ITGA3 ITGA4 ITGA5 ITGA6 ITGA7 ITGA9 ITGA9-AS1 ITGAE ITGAM ITGAX ITGB1 ITGB1-DT ITGB1BP1 ITGB1BP2 ITGB2 ITGB3BP
ITGB4 ITGB5 ITGB6 ITGB7 ITIH3 ITIH4 ITIH4-AS1 ITK ITM2C ITPA ITPK1 ITPKA ITPKB ITPKC ITPR1 ITPR1-DT ITPR2 ITPRID2 ITPRIPL1 ITSN1 IVD IVNS1ABP IWS1 IZUMO1 IZUMO2
IZUMO4 JADE1 JADE2 JAG1 JAG2 JAK1 JAK2 JAK3 JAKMIP3 JAM3 JARID2 JAZF1 JCAD JCHAIN JDP2 JKAMP JMJD1C JMJD4 JMJD6 JMJD7 JMJD7-PLA2G4B JMJD8 JMY JOSD1 JOSD2
JPH3 JPT1 JPT2 JPX JRK JRKL JSRP1 JTB JTB-DT JUN JUNB JUND JUP KALRN KANK1 KANK2 KANK3 KANK4 KANSL1 KANSL1-AS1 KANSL1L KANSL2 KANSL3 KARS1 KASH5
KAT14 KAT2A KAT2B KAT5 KAT6A KAT6B KAT7 KAT7P1 KAT8 KATNAL1 KATNAL2 KATNB1 KATNBL1 KATNIP KAZALD1 KAZALD1-DT KAZN KBTBD11-OT1 KBTBD2 KBTBD3 KBTBD4 KBTBD6 KBTBD6-DT KBTBD7 KBTBD8
KCMF1 KCNA1 KCNAB2 KCNAB3 KCNB1 KCNC1 KCNC3 KCNC4 KCNC4-DT KCND1 KCND2 KCNE3 KCNF1 KCNG1 KCNG3 KCNH1 KCNH2 KCNH3 KCNH4 KCNH5 KCNH6 KCNIP2 KCNJ10 KCNJ11 KCNJ2
KCNJ3 KCNJ4 KCNJ6 KCNK1 KCNK10 KCNK12 KCNK13 KCNK3 KCNK4 KCNK4-CATSPERZ KCNK5 KCNK7 KCNMA1 KCNMB3 KCNMB4 KCNN1 KCNN4 KCNQ1 KCNQ2 KCNQ3 KCNQ4 KCNS1 KCNS2 KCNS3 KCNT1
KCNT2 KCNV1 KCP KCTD1 KCTD10 KCTD11 KCTD13 KCTD14 KCTD15 KCTD17 KCTD18 KCTD19 KCTD2 KCTD20 KCTD21 KCTD21-AS1 KCTD3 KCTD5 KCTD7 KCTD8 KCTD9 KDELR1 KDELR2 KDELR3 KDF1
KDM1A KDM1B KDM2A KDM3A KDM3B KDM4A KDM4B KDM4D KDM5A KDM5B KDM5C KDM6B KDM7A KDM7A-DT KDM8 KDSR KDSR-DT KEAP1 KHDC1 KHDC1-AS1 KHDC4 KHDRBS1 KHDRBS2 KHDRBS3 KHK
KHNYN KHSRP KIAA0040 KIAA0232 KIAA0319 KIAA0319L KIAA0513 KIAA0586 KIAA0753 KIAA0825 KIAA0930 KIAA1143 KIAA1191 KIAA1191P1 KIAA1217 KIAA1328 KIAA1328P1 KIAA1549 KIAA1586 KIAA1614 KIAA1671 KIAA1671-AS1 KIAA1755 KIAA1958 KIAA2013
KICS2 KIDINS220 KIF11 KIF12 KIF13A KIF13B KIF14 KIF15 KIF16B KIF17 KIF18A KIF18B KIF1A KIF1B KIF1C KIF20A KIF20B KIF21A KIF21B KIF22 KIF23 KIF23-AS1 KIF25 KIF26B KIF27
KIF2A KIF2C KIF3A KIF3B KIF3C KIF4A KIF4B KIF5A KIF9 KIFAP3 KIFBP KIFC1 KIFC2 KIFC3 KIN KIRREL1 KIRREL3 KIRREL3-AS3 KISS1 KISS1R KIT KITLG KIZ KLC1 KLC2
KLC4 KLF10 KLF11 KLF13 KLF14 KLF16 KLF2 KLF2-DT KLF3 KLF4 KLF6 KLF7 KLHDC1 KLHDC10 KLHDC2 KLHDC3 KLHDC4 KLHDC7A KLHDC8A KLHDC8B KLHDC9 KLHL11 KLHL12 KLHL14 KLHL17
KLHL18 KLHL20 KLHL21 KLHL22 KLHL24 KLHL25 KLHL26 KLHL27 KLHL28 KLHL29 KLHL31 KLHL32 KLHL33 KLHL35 KLHL36 KLHL42 KLHL5 KLHL7 KLHL8 KLK13 KLK4 KLK6 KLK8 KLKB1 KLLN
KLRG1 KLRG2 KMT2A KMT2B KMT2C KMT2D KMT2E KMT5A KMT5AP3 KMT5B KMT5C KNCN KNL1 KNOP1 KNSTRN KNTC1 KPNA1 KPNA2 KPNA3 KPNA4 KPNA5 KPNA6 KPNB1 KPNB1-DT KPTN
KRABD3 KRABD4 KRABD5 KRAS KRCC1 KREMEN1 KREMEN2 KRI1 KRIT1 KRT13 KRT15 KRT17 KRT18 KRT18P12 KRT18P13 KRT18P15 KRT18P21 KRT18P27 KRT18P32 KRT18P4 KRT18P55 KRT18P56 KRT19 KRT19P2 KRT23
KRT42P KRT5 KRT7 KRT73-AS1 KRT75 KRT8 KRT80 KRT89P KRT8P10 KRT8P12 KRT8P35 KRT8P36 KRT8P37 KRTAP10-2 KRTAP10-6 KRTAP10-8 KRTAP12-3 KRTAP26-1 KRTAP5-5 KRTAP5-AS1 KRTCAP2 KRTCAP3 KRTDAP KSR1 KSR2
KTN1 KTN1-AS1 KXD1 KYAT1 L1CAM L1CAM-AS1 L2HGDH L3HYPDH L3MBTL1 L3MBTL3 L3MBTL4 LACC1 LACTB LACTB2 LACTB2-AS1 LAD1 LAG3 LAGE3 LAMA1 LAMA2 LAMA3 LAMA5 LAMB1 LAMB2 LAMC1
LAMC3 LAMP1 LAMP2 LAMP3 LAMTOR1 LAMTOR2 LAMTOR4 LAMTOR5 LAMTOR5-AS1 LANCL1 LANCL2 LAP3 LAPTM4A LAPTM4B LAPTM5 LARGE1 LARGE1-AS1 LARGE2 LARP1 LARP1B LARP4 LARP4B LARP6 LARS2 LASP1
LAT LAT2 LATS1 LATS2 LAYN LBH LBHD1 LBHD2 LBR LBX1 LBX1-AS1 LBX2 LCA5 LCA5L LCAT LCE3A LCIIAR LCK LCLAT1 LCMT1 LCMT1-AS1 LCN10 LCN12 LCN15 LCN2
LCN6 LCN8 LCNL1 LCOR LCORL LCTL LDAF1 LDAH LDB1 LDHA LDHB LDHD LDLR LDLRAD4 LDLRAP1 LECT2 LEF1 LEFTY1 LEKR1 LEMD1 LEMD2 LEMD3 LENEP LENG8 LENG8-AS1
LENG9 LEP LEPR LEPROT LETM1 LETM2 LETMD1 LFNG LGALS1 LGALS3 LGALS3BP LGALS4 LGALS8 LGALSL LGI4 LGMN LGR4 LGR4-AS1 LGR5 LGR6 LHFPL2 LHFPL3-AS1 LHFPL5 LHPP LHX1
LHX2 LHX3 LHX6 LIAS LIF LIF-AS1 LIF-AS2 LIFR LIG1 LIG3 LIG4 LILRB3 LIM2 LIMA1 LIMCH1 LIMD1 LIMD2 LIME1 LIMK1 LIMK2 LIMS1 LIMS2 LIN28B LIN28B-AS1 LIN37
LIN52 LIN54 LIN7B LIN7C LIN9 LINC-PINT LINC00051 LINC00165 LINC00174 LINC00229 LINC00237 LINC00240 LINC00261 LINC00301 LINC00336 LINC00339 LINC00466 LINC00471 LINC00479 LINC00494 LINC00506 LINC00513 LINC00552 LINC00570 LINC00574
LINC00606 LINC00612 LINC00620 LINC00629 LINC00639 LINC00642 LINC00654 LINC00656 LINC00658 LINC00661 LINC00662 LINC00665 LINC00667 LINC00680 LINC00685 LINC00839 LINC00847 LINC00853 LINC00857 LINC00863 LINC00869 LINC00877 LINC00879 LINC00881 LINC00886
LINC00910 LINC00926 LINC00933 LINC00937 LINC00941 LINC00954 LINC00957 LINC00964 LINC01003 LINC01012 LINC01056 LINC01089 LINC01097 LINC01101 LINC01115 LINC01116 LINC01117 LINC01124 LINC01126 LINC01128 LINC01132 LINC01134 LINC01140 LINC01143 LINC01144
LINC01149 LINC01159 LINC01191 LINC01231 LINC01234 LINC01260 LINC01270 LINC01271 LINC01275 LINC01287 LINC01300 LINC01322 LINC01336 LINC01356 LINC01359 LINC01381 LINC01391 LINC01409 LINC01410 LINC01429 LINC01431 LINC01441 LINC01451 LINC01460 LINC01465
LINC01482 LINC01503 LINC01511 LINC01524 LINC01547 LINC01551 LINC01558 LINC01567 LINC01569 LINC01572 LINC01586 LINC01592 LINC01600 LINC01606 LINC01607 LINC01623 LINC01635 LINC01637 LINC01671 LINC01686 LINC01687 LINC01703 LINC01730 LINC01748 LINC01750
LINC01770 LINC01775 LINC01778 LINC01779 LINC01780 LINC01790 LINC01815 LINC01816 LINC01819 LINC01833 LINC01843 LINC01844 LINC01852 LINC01864 LINC01902 LINC01940 LINC01944 LINC01962 LINC01970 LINC01978 LINC01979 LINC01990 LINC01993 LINC01999 LINC02015
LINC02026 LINC02028 LINC02043 LINC02166 LINC02179 LINC02193 LINC02202 LINC02210 LINC02226 LINC02236 LINC02244 LINC02268 LINC02280 LINC02282 LINC02317 LINC02323 LINC02352 LINC02361 LINC02381 LINC02418 LINC02432 LINC02481 LINC02482 LINC02541 LINC02572
LINC02577 LINC02583 LINC02590 LINC02593 LINC02609 LINC02611 LINC02613 LINC02614 LINC02623 LINC02633 LINC02658 LINC02685 LINC02709 LINC02722 LINC02724 LINC02731 LINC02733 LINC02739 LINC02747 LINC02749 LINC02761 LINC02762 LINC02766 LINC02774 LINC02777
LINC02798 LINC02809 LINC02845 LINC02846 LINC02848 LINC02851 LINC02870 LINC02872 LINC02875 LINC02882 LINC02897 LINC02906 LINC02908 LINC02963 LINC02965 LINC02980 LINC02981 LINC02987 LINC03008 LINC03009 LINC03011 LINC03014 LINC03015 LINC03021 LINC03025
LINC03040 LINC03048 LINC03051 LINC03052 LINC03053 LINC03065 LINC03143 LINC03146 LINC03235 LINGO1 LINS1 LIPA LIPE LIPG LIPT1 LIPT2 LIPT2-AS1 LITAF LITATS1 LIX1L LKAAEAR1 LLGL1 LLGL2 LLPH LLPH-DT
LMAN1 LMAN2 LMAN2L LMBR1 LMBR1L LMBRD1 LMBRD2 LMCD1 LMF1 LMF2 LMLN LMNA LMNB1 LMNB1-DT LMNB2 LMNTD1 LMNTD2 LMNTD2-AS1 LMO1 LMO2 LMO4 LMO7 LMO7-AS1 LMTK1 LMTK2
LMTK3 LMX1B LMX1B-DT LNC-LBCS LNCOC1 LNCTAM34A LNP1 LNPEP LNPK LNX2 LOC100128093 LOC100128334 LOC100128833 LOC100129434 LOC100129616 LOC100130587 LOC100130612 LOC100133225 LOC100287243 LOC100287539 LOC100287808 LOC100288123 LOC100288416 LOC100288637 LOC100289230
LOC100418888 LOC100419318 LOC100419928 LOC100420990 LOC100421173 LOC100421257 LOC100421611 LOC100422334 LOC100422382 LOC100422398 LOC100422399 LOC100422497 LOC100422526 LOC100422528 LOC100505942 LOC100506235 LOC100507053 LOC100652758 LOC100887072 LOC100996437 LOC100996660 LOC101926907 LOC101927259 LOC101927344 LOC101927434
LOC101927495 LOC101927572 LOC101927609 LOC101927687 LOC101927702 LOC101927793 LOC101927993 LOC101928053 LOC101928087 LOC101928295 LOC101928450 LOC101928499 LOC101928796 LOC101928965 LOC101929270 LOC101929408 LOC101929536 LOC101929566 LOC101929609 LOC101929657 LOC102546299 LOC102606466 LOC102723324 LOC102723566 LOC102723944
LOC102724023 LOC102724087 LOC105274304 LOC105369147 LOC105369167 LOC105369728 LOC105369885 LOC105370024 LOC105370103 LOC105370489 LOC105370532 LOC105370645 LOC105370670 LOC105370792 LOC105370802 LOC105370921 LOC105371062 LOC105371083 LOC105371240 LOC105371279 LOC105371712 LOC105371762 LOC105371789 LOC105371824 LOC105372165
LOC105372253 LOC105372295 LOC105372430 LOC105372480 LOC105372703 LOC105372705 LOC105372710 LOC105372725 LOC105372969 LOC105372988 LOC105373346 LOC105373974 LOC105374088 LOC105374328 LOC105374796 LOC105374971 LOC105374989 LOC105375344 LOC105375750 LOC105376060 LOC105376805 LOC105376944 LOC105377203 LOC105377329 LOC105377603
LOC105378482 LOC107983981 LOC107984643 LOC107984851 LOC107984948 LOC107985020 LOC107985532 LOC107985535 LOC107986277 LOC107986951 LOC110467521 LOC110467523 LOC112268173 LOC112268270 LOC115308161 LOC122526780 LOC124900193 LOC124900217 LOC124900275 LOC124900339 LOC124900372 LOC124900399 LOC124900427 LOC124900457 LOC124900556
LOC124900560 LOC124900637 LOC124900916 LOC124901194 LOC124901355 LOC124901405 LOC124901990 LOC124902108 LOC124902280 LOC124902453 LOC124902727 LOC124902769 LOC124903031 LOC124903257 LOC124903398 LOC124903413 LOC124903567 LOC124903629 LOC124903667 LOC124903931 LOC124904039 LOC124904048 LOC124904072 LOC124904522 LOC124904535
LOC124904542 LOC124904553 LOC124904642 LOC124904695 LOC124904701 LOC124904769 LOC124904795 LOC124904890 LOC124904917 LOC124905068 LOC124905092 LOC124905119 LOC124905134 LOC124905349 LOC124906712 LOC124906892 LOC124907725 LOC124907890 LOC124909425 LOC127814295 LOC284788 LOC284798 LOC317727 LOC375196 LOC388282
LOC389602 LOC392787 LOC400026 LOC400347 LOC400622 LOC400627 LOC441179 LOC643381 LOC645967 LOC646548 LOC646665 LOC729654 LOC730098 LOC730668 LOC780529 LOC93463 LOH12CR2 LONP1 LONP2 LONRF1 LONRF3 LOX LOXL1 LOXL1-AS1 LOXL2
LOXL3 LOXL4 LPAR1 LPAR2 LPCAT1 LPCAT3 LPCAT4 LPIN2 LPIN3 LPP LPXN LRAT LRATD1 LRATD2 LRBA LRCH1 LRCH3 LRCH4 LRCOL1 LRFN2 LRFN4 LRFN5 LRIF1 LRIG1 LRIG3
LRIG3-DT LRMDA LRP1 LRP1-AS LRP10 LRP11 LRP11-AS1 LRP12 LRP1B LRP2BP LRP3 LRP4-AS1 LRP5 LRP5L LRP6 LRP8 LRPAP1 LRPPRC LRR1 LRRC1 LRRC10B LRRC14 LRRC2 LRRC20 LRRC23
LRRC24 LRRC27 LRRC28 LRRC3-DT LRRC34 LRRC36 LRRC37A3 LRRC37A5P LRRC37A6P LRRC37B LRRC38 LRRC3B LRRC4 LRRC40 LRRC41 LRRC42 LRRC43 LRRC45 LRRC46 LRRC47 LRRC49 LRRC4B LRRC4C LRRC51 LRRC56
LRRC57 LRRC59 LRRC61 LRRC7 LRRC71 LRRC73 LRRC74B LRRC75A LRRC75B LRRC8A LRRC8B LRRC8C LRRC8C-DT LRRC8D LRRC8E LRRC9 LRRCC1 LRRD1 LRRFIP1 LRRFIP2 LRRIQ1 LRRIQ3 LRRK1 LRRK2 LRRN1
LRRTM1 LRSAM1 LRTM2 LRWD1 LSG1 LSM1 LSM10 LSM11 LSM14A LSM14B LSM2 LSM2P1 LSM3 LSM4 LSM5 LSM7 LSM8 LSMEM1 LSP1 LSR LSS LTA LTA4H LTAP1 LTB4R
LTBP1 LTBP2 LTBP3 LTBP4 LTBR LTC4S LTK LTN1 LTO1 LTV1 LUC7L LUC7L2 LUC7L3 LURAP1 LXN LY6E LY6G5C LY6G6D LY6H LY6S-AS1 LYAR LYL1 LYN LYNX1 LYPD1
LYPD2 LYPD3 LYPD5 LYPD6 LYPD6B LYPLA2 LYPLAL1 LYPLAL1-DT LYRM1 LYRM2 LYRM4 LYRM9 LYSET LYSMD3 LYSMD4 LYST LYZL2 LZIC LZTR1 LZTS2 LZTS3 M1AP M6PR MAB21L4 MACF1
MACIR MACO1 MACROD1 MACROD2 MACROH2A1 MAD1L1 MAD2L1 MAD2L1BP MAD2L2 MADCAM1 MADD MAEA MAEL MAF1 MAFA MAFB MAFF MAFG MAFG-AS1 MAFK MAFTRR MAG MAGED1 MAGED2 MAGEF1
MAGI1 MAGI2 MAGI2-AS3 MAGI3 MAGIX MAGOH MAGOH-DT MAGOHB MAHAC MAIP1 MAK MAK16 MALAT1 MALSU1 MAMDC4 MAML1 MAML2 MAML3 MAMLD1 MAMSTR MAN1A1 MAN1A2 MAN1B1 MAN1B1-DT MAN1C1
MAN2A2 MAN2B1 MAN2C1 MANBA MANBAL MANEA-DT MANEAL MANF MANSC1 MAOA MAP1A MAP1B MAP1LC3A MAP1LC3B MAP1S MAP2K1 MAP2K2 MAP2K3 MAP2K4 MAP2K5 MAP2K5-DT MAP2K7 MAP3K1 MAP3K10 MAP3K11
MAP3K12 MAP3K13 MAP3K14 MAP3K19 MAP3K20 MAP3K20-AS1 MAP3K3 MAP3K4 MAP3K4-AS1 MAP3K5 MAP3K6 MAP3K7 MAP3K7CL MAP3K8 MAP3K9 MAP3K9-DT MAP4 MAP4K1 MAP4K1-AS1 MAP4K2 MAP4K3 MAP4K3-DT MAP4K4 MAP4K5 MAP6
MAP7-AS1 MAP7D1 MAP7D2 MAP9 MAPDA MAPK1 MAPK10 MAPK11 MAPK12 MAPK13 MAPK14 MAPK15 MAPK1IP1L MAPK3 MAPK6 MAPK6-DT MAPK7 MAPK8 MAPK8IP1 MAPK8IP2 MAPK8IP3 MAPK8IP3-AS1 MAPK9 MAPK9-DT MAPKAP1
MAPKAPK2 MAPKAPK3 MAPKAPK5 MAPKAPK5-AS1 MAPKBP1 MAPRE2 MAPRE3 MAPT MAPT-IT1 MARCHF10 MARCHF10-DT MARCHF2 MARCHF3 MARCHF4 MARCHF6 MARCHF6-DT MARCHF7 MARCHF8 MARCHF9 MARCKS MARCKSL1 MARF1 MARK1 MARK2 MARK4
MARS1 MARVELD1 MARVELD3 MASP1 MASP2 MAST1 MAST3 MAST4 MASTL MAT2A MATCAP1 MATCAP2 MATK MATN1 MATN3 MATN4 MATR3 MAU2 MAVS MAX MAZ MB MBD1 MBD2 MBD3
MBD3L1 MBD4 MBD5 MBD6 MBIP MBL1P MBLAC2 MBNL1 MBNL3 MBOAT1 MBOAT2 MBOAT7 MBP MBTD1 MBTPS1 MBTPS2 MC1R MC5R MCAM MCAT MCCC1 MCCC2 MCEE MCF2L MCF2L2
MCFD2 MCIDAS MCL1 MCM10 MCM2 MCM3 MCM3AP MCM3AP-AS1 MCM4 MCM5 MCM7 MCM8 MCM8-AS1 MCM9 MCMBP MCMDC2 MCOLN1 MCPH1 MCRIP1 MCRIP2 MCRS1 MCTP1 MCTP2 MDC1 MDFI
MDFIC MDGA1 MDH1 MDH1B MDH2 MDK MDM2 MDM4 MDN1 MDP1 ME1 ME2 ME3 MEA1 MEAF6 MEAK7 MECOM MECP2 MECR MED1 MED10 MED11 MED12 MED12L MED13
MED13L MED14 MED15 MED16 MED17 MED18 MED19 MED20 MED22 MED23 MED24 MED25 MED26 MED28 MED28-DT MED29 MED30 MED31 MED4 MED7 MED8 MED9 MEF2A MEF2C MEF2C-AS1
MEF2C-AS2 MEF2D MEG3 MEGF10 MEGF6 MEGF8 MEGF9 MEI1 MEIG1 MEIOC MEIS1 MEIS1-AS2 MEIS2 MELK MELTF MEMO1 MEN1 MEPCE MERTK MESD MESP1 MESP2 MEST MET METAP1
METAP1D METAP2 Metazoa_SRP METRN METRNL METTL1 METTL13 METTL14 METTL14-DT METTL15 METTL17 METTL18 METTL21A METTL22 METTL23 METTL25 METTL25B METTL26 METTL27 METTL2A METTL2B METTL3 METTL4 METTL5 METTL6
METTL8 METTL9 MEX3A MEX3B MEX3C MEX3D MFAP3 MFAP4 MFF MFF-DT MFGE8 MFN1 MFN2 MFNG MFSD1 MFSD11 MFSD12 MFSD2A MFSD2B MGA MGAT1 MGAT2 MGAT3 MGAT4A MGAT4B
MGAT5 MGAT5B MGC16275 MGME1 MGMT MGRN1 MGST1 MGST3 MHENCR MIA2 MIA2-AS1 MIA3 MIAT MIB1 MIB2 MICA MICAL1 MICAL2 MICAL3 MICALL1 MICALL2 MICB MICOS10 MICOS10-DT MICOS13
MICU1 MICU2 MICU3 MID1IP1 MIDEAS MIDEAS-AS1 MIDN MIEF1 MIEF2 MIEN1 MIER1 MIER2 MIER3 MIF MIF4GD MIF4GD-DT MIGA1 MIGA2 MIIP MILIP MIMS1 MIMS2 MIMT1 MINAR1 MINCR
MINDY1 MINDY2 MINDY2-DT MINDY4 MINK1 MIOS MIOX MIPEP MIPEPP3 MIPOL1 MIR1-1 MIR1-1HG MIR100HG MIR10B MIR1208 MIR1224 MIR1225 MIR1226 MIR1227 MIR1229 MIR1237 MIR1238 MIR124-1HG MIR1249 MIR1250
MIR1258 MIR125A MIR126 MIR1289-1 MIR129-1 MIR1302-3 MIR132 MIR138-2 MIR140 MIR142HG MIR1470 MIR148A MIR149 MIR150 MIR152 MIR153-1 MIR1538 MIR17HG MIR191 MIR1915 MIR193BHG MIR194-2HG MIR200A MIR200B MIR200CHG
MIR202HG MIR208B MIR210 MIR210HG MIR2113HG MIR212 MIR219A1 MIR219A2HG MIR2276 MIR22HG MIR23A MIR26A1 MIR26B MIR27A MIR301B MIR3124 MIR3127 MIR3142HG MIR3143 MIR3147HG MIR3150BHG MIR3153 MIR3154 MIR3158-1 MIR3178
MIR3180-4 MIR3180-5 MIR3185 MIR3186 MIR3187 MIR3188 MIR3189 MIR3190 MIR3192 MIR3193 MIR3195 MIR3197 MIR3199-2 MIR3200 MIR320A MIR324 MIR338 MIR339 MIR345 MIR34AHG MIR3613 MIR3659HG MIR365BHG MIR3661 MIR3663
MIR3678 MIR3680-1 MIR369 MIR375 MIR378C MIR378D2HG MIR3912 MIR3913-1 MIR3926-1 MIR3928 MIR3936HG MIR3939 MIR3944 MIR3972 MIR409 MIR410 MIR412 MIR425 MIR4265 MIR4269 MIR4281 MIR4292 MIR4294 MIR4300HG MIR4309
MIR4310 MIR4322 MIR4326 MIR4421 MIR4434 MIR4435-2HG MIR4449 MIR4453HG MIR4458HG MIR4466 MIR4470 MIR4477A MIR4479 MIR4482 MIR4488 MIR4492 MIR4497 MIR4500HG MIR4505 MIR4512 MIR4515 MIR4519 MIR4520-2 MIR4521 MIR4522
MIR4525 MIR4530 MIR454 MIR4638 MIR4655 MIR4656 MIR4664 MIR4665 MIR4672 MIR4674 MIR4688 MIR4690 MIR4692 MIR4710 MIR4717 MIR4727 MIR4733 MIR4734 MIR4737 MIR4746 MIR4749 MIR4754 MIR4757 MIR4767 MIR4783
MIR4787 MIR4795 MIR483 MIR486-1 MIR486-2 MIR4999 MIR499A MIR499B MIR5008 MIR5087 MIR5088 MIR5091 MIR5093 MIR5188 MIR5189 MIR548AL MIR548AW MIR551A MIR5588 MIR5682 MIR5684 MIR5689HG MIR5695 MIR5696 MIR5707
MIR5708 MIR5739 MIR5787 MIR584 MIR589 MIR593 MIR6080 MIR6089 MIR6090 MIR6126 MIR615 MIR616 MIR623 MIR627 MIR638 MIR647 MIR6500 MIR657 MIR661 MIR6720 MIR6722 MIR6726 MIR6728 MIR6730 MIR6737
MIR6745 MIR6746 MIR6749 MIR6750 MIR6752 MIR6759 MIR6762 MIR6769B MIR6772 MIR6775 MIR6776 MIR6779 MIR6781 MIR6784 MIR6786 MIR6790 MIR6792 MIR6794 MIR6797 MIR6811 MIR6813 MIR6814 MIR6815 MIR6816 MIR6819
MIR6821 MIR6823 MIR6825 MIR6827 MIR6829 MIR6835 MIR6846 MIR6855 MIR6874 MIR6888 MIR6892 MIR6893 MIR7-3 MIR7-3HG MIR7111 MIR7153 MIR760 MIR762 MIR762HG MIR769 MIR7845 MIR8059 MIR9-1 MIR9-1HG MIR9-3HG
MIR933 MIR95 MIR99B MIRLET7E MIRLET7I MIRLET7IHG MIS12 MIS18A MIS18BP1 MISFA MISO1 MISP MISP3 MITF MIX23 MIXL1 MKKS MKLN1 MKLN1-AS MKNK1 MKNK2 MKRN1 MKRN2 MKRN3 MKS1
MKX MLC1 MLF1 MLF1-DT MLF2 MLH1 MLLT1 MLLT10 MLLT3 MLLT6 MLNR MLPH MLST8 MLX MLXIP MLXIPL MLYCD MMAB MMACHC MMADHC MME MMEL1 MMEL1-AS1 MMP11 MMP14
MMP15 MMP17 MMP23B MMP24OS MMP25 MMP28 MMRN2 MMS19 MMS22L MMUT MNAT1 MND1 MNMIP1 MNS1 MNT MNX1 MNX1-AS2 MOB1A MOB1B MOB2 MOB3A MOB3B MOB3C MOB4 MOBP
MOCOS MOCS1 MOCS2 MOCS2-DT MOGAT1 MOGAT2 MOGAT3 MOGS MOK MON1A MON1B MON2 MORC2 MORC2-AS1 MORC3 MORF4L1 MORF4L2 MORN1 MORN2 MORN3 MORN4 MORN5 MOSMO MOV10 MOV10L1
MOXD1 MPC1 MPC1L MPC2 MPDU1 MPDU1-AS1 MPG MPHOSPH10 MPHOSPH10P1 MPHOSPH6 MPHOSPH8 MPHOSPH9 MPI MPIG6B MPND MPO MPP1 MPP2 MPP3 MPPE1 MPPED2 MPRIP MPST MPV17 MPV17L
MPV17L2 MPZ MPZL1 MPZL3 MRAP MRAS MRC2 MRE11 MRFAP1L1 MRFAP1L2 MRGBP MRGPRF-AS1 MRGPRG-AS1 MRI1 MRM1 MRM2 MRM3 MRM3P1 MRNIP MRNIP-DT MROH1 MROH2A MROH5 MROH6 MROH8
MRPL1 MRPL10 MRPL11 MRPL12 MRPL14 MRPL15 MRPL16 MRPL17 MRPL18 MRPL19 MRPL2 MRPL20 MRPL20-AS1 MRPL21 MRPL24 MRPL27 MRPL28 MRPL3 MRPL32 MRPL33 MRPL34 MRPL35 MRPL36 MRPL37 MRPL38
MRPL39 MRPL4 MRPL40 MRPL41 MRPL42 MRPL43 MRPL44 MRPL45 MRPL46 MRPL47 MRPL50 MRPL51 MRPL52 MRPL53 MRPL54 MRPL55 MRPL57 MRPL58 MRPS10 MRPS11 MRPS12 MRPS14 MRPS15 MRPS16 MRPS17
MRPS18A MRPS18C MRPS2 MRPS21P7 MRPS22 MRPS23 MRPS24 MRPS25 MRPS27 MRPS28 MRPS30 MRPS30-DT MRPS31 MRPS31P5 MRPS33 MRPS34 MRPS35 MRPS5 MRPS6 MRPS7 MRRF MRS2 MRTFA MRTFB MRTO4
MS4A3 MS4A6A MSANTD1 MSANTD2 MSANTD2-AS1 MSANTD4 MSH2 MSH3 MSH4 MSH5 MSH5-SAPCD1 MSH6 MSI1 MSI2 MSL1 MSL2 MSL3 MSLNL MSMO1 MSMP MSRB1 MSRB2 MSRB3 MST1 MST1L
MST1R MSTO1 MSX1 MT-ND2 MT-RNR1 MT-RNR2 MT-TF MT-TI MT-TM MT-TP MT-TV MT1A MT1E MT1F MT1G MT1HL1 MT1JP MT1X MT2A MTA1 MTA1-DT MTA2 MTA3 MTAP MTARC1
MTATP6P14 MTATP6P26 MTCH1 MTCH2 MTCL1 MTCL2 MTCO3P12 MTDH MTDHP1 MTERF1 MTERF2 MTERF3 MTERF4 MTF1 MTF2 MTFR1 MTFR1L MTFR2 MTG1 MTG2 MTHFD1 MTHFD1L MTHFD2 MTHFD2L MTHFR
MTHFS MTHFSD MTIF2 MTIF3 MTLN MTM1 MTMR10 MTMR14 MTMR2 MTMR4 MTMR9 MTMR9LP MTNAP1 MTO1 MTOR MTPAP MTPN MTR MTRES1 MTREX MTRF1L MTRFR MTRR MTSS1 MTSS2
MTTP MTURN MTUS1 MTUS1-DT MTUS2 MTX1 MTX2 MTX3 MUC1 MUC12 MUC17 MUC3A MUC5B MUC6 MUCL3 MUL1 MUS81 MUTYH MVB12A MVD MVK MVP MX1 MX2 MXD1
